Cell type: Terminal effector memory T cell, Lung
Species: Homo sapiens
Database: CellMarker 2.0
Papers: Evidence of the pathogenic HERV-W envelope expression in T lymphocytes in association with the respiratory outcome of COVID-19 patients. EBioMedicine 2021 (PMID 33867312)
Tissue: Lung
Condition: normal

Marker genes (2):
- CD27 (CD27 molecule): experiment (PMID 33867312)
- CD45RA: experiment (PMID 33867312)
